Organism: Schizosaccharomyces pombe
Source: Gene Ontology annotations
Aspect: cellular component
Evidence codes: IBA biological aspect of ancestor; IDA direct assay; IEA electronic annotation; ISO sequence orthology; ISS sequence or structural similarity; NAS non-traceable author statement

Genes annotated directly (33):
- mug178: part of, NAS PMID:18245278; IDA PMID:34634819; IBA
- var1: part of, NAS PMID:18245278; ISO
- mrp21: part of, NAS PMID:18245278; ISS
- mrp10: part of, NAS PMID:18245278; IBA
- mrp17: part of, NAS PMID:18245278; IBA
- mrps28: part of, NAS PMID:18245278; ISS; IBA
- mrps8: part of, NAS PMID:18245278; ISS
- rsm19: part of, NAS PMID:18245278
- rsm18: part of, NAS PMID:18245278; IBA
- rsm24: part of, NAS PMID:18245278; IBA
- mrps26 (protein Mrps26): part of, NAS PMID:18245278; ISO
- rsm25: part of, NAS PMID:18245278; IEA; ISS
- mrps12: part of, ISS
- mrps16: part of, NAS PMID:18245278; IBA
- mrp5: part of, NAS PMID:18245278; IBA; IEA
- sws2: part of, NAS PMID:18245278; ISO
- nam9: part of, NAS PMID:18245278; IBA
- mrp2: part of, NAS PMID:18245278; IBA
- rsm27: part of, NAS PMID:18245278; ISS
- cox24: part of, ISO
- rsm10: part of, NAS PMID:18245278; ISS
- mrps9: part of, NAS PMID:18245278; IBA
- mrp51: part of, NAS PMID:18245278; IDA PMID:34634819; IBA
- rsm7: part of, NAS PMID:18245278; IBA
- mrps17: part of, NAS PMID:18245278; ISS
- mrp4: part of, NAS PMID:18245278; IBA
- SPOM_SPBC3H7.04: part of, NAS PMID:18245278; ISO
- snr1: part of, NAS PMID:18245278; ISO
- bot1: part of, IDA PMID:18245278; NAS PMID:18245278; IBA
- mrps18: part of, NAS PMID:18245278; IBA
- rsm23: part of, NAS PMID:18245278; IEA; IBA
- SPOM_SPBC16A3.14: part of, NAS PMID:18245278; ISO
- fyv4: part of, NAS PMID:18245278; ISO

GO term: mitochondrial small ribosomal subunit
The smaller of the two subunits of a mitochondrial ribosome.
Identifier: GO:0005763
Synonyms: mitochondrial ribosomal small subunit complex; mitochondrial ribosomal SSU complex
Parent terms: is a organellar small ribosomal subunit; is a mitochondrial protein-containing complex; part of mitochondrial ribosome
